Organism: Drosophila melanogaster
Source: TFLink, small- and large-scale evidence

Targets (32):
- Gcn5 (Gcn5 acetyltransferase)
- CHMP2B (Charged multivesicular body protein 2b)
- PIG-F (Phosphatidylinositol glycan anchor biosynthesis class F)
- mRpL41 (mitochondrial ribosomal protein L41)
- CG33155 (uncharacterized protein)
- CG1888 (uncharacterized protein)
- Ctf4 (Chromosome transmission fidelity 4)
- CG4440 (uncharacterized protein)
- AGO1 (Argonaute-1)
- Fbxl4 (F box and leucine-rich-repeat gene 4)
- Lon (Lon protease)
- levy (levy)
- mRpS23 (mitochondrial ribosomal protein S23)
- mRpL4 (mitochondrial ribosomal protein L4)
- CG1275 (uncharacterized protein)
- CG8067 (uncharacterized protein)
- MFS18 (Major Facilitator Superfamily Transporter 18)
- Tcs5 (Threonyl-carbamoyl synthesis 5)
- Liprin-beta (Liprin-beta)
- msn (misshapen)
- Ddc (Dopa decarboxylase)
- viaf (viral IAP-associated factor)
- CG7379 (uncharacterized protein)
- Vps36 (Vacuolar protein sorting 36)
- CG13896 (uncharacterized protein)
- CenG1A (Centaurin gamma 1A)
- wmd (wing morphogenesis defect)
- mRpL53 (mitochondrial ribosomal protein L53)
- Dus2 (Dihydrouridine synthase 2)
- Elp5 (Elongator complex protein 5)
- CG8079 (uncharacterized protein)
- ver (verrocchio)

Transcription factor: Jra (Jun-related antigen)
